# negative regulation of protein localization to kinetochore

Organism: Candida dubliniensis CD36
Source: Gene Ontology annotations
Aspect: biological process
Evidence codes: IEA electronic annotation

Any process that stops, prevents or reduces the frequency, rate or extent of protein localization to kinetochore.

Genes annotated directly (1):
- CD36_72670 (uncharacterized protein): acts upstream of or within, IEA

Identifier: GO:1905341
Synonyms: down regulation of protein localisation to kinetochore; down regulation of protein localization to kinetochore; down-regulation of protein localisation to kinetochore; down-regulation of protein localization to kinetochore; downregulation of protein localisation to kinetochore; downregulation of protein localization to kinetochore
Parent terms: is a negative regulation of protein localization; is a regulation of protein localization to kinetochore
Regulates: negatively regulates protein localization to kinetochore
